Organism: Homo sapiens
Source: ChEA3 tissue library, hematopoietic
Content: genes co-expressed with the factor in samples of this tissue

Co-expressed genes (300):
CCDC122, POU5F2, ZNF26, SHISA9, INTU, SPANXN5, CH507-210P18.3, FAM166AP6, CSTPP1, GTF2IP7, LARGE1, RIMS1, RP11-91K8.4, C1DP3, EIF3EP2, PGBD2, PPP1R26P2, RHBDL2, MGAT4C, MIPOL1, PATE4, RP11-424I3.1, NXNL2, RP1-85D24.4, RP11-983C2.1,
AL050303.11, RP11-47G4.1, CTD-3020H12.3, AC005176.3, RP11-529P9.1, ADAMTSL3, RP11-358N4.5, SLCO1B1, RP11-529A4.9, OR7E97P, RP11-646E18.3, OR4D6, IL25, HPRT1P3, F11, UBTFL2, CTA-85E5.7, PGBD4P2, PHB2P1, RP11-164A6.1, MKRN6P, OR4A9P, TRAV11, RP3-407E4.3, FMO2,
RP11-510P12.1, CKBP1, RP1-69B13.2, CTD-2144E22.11, IFNL4P1, ZNF37BP, SNURFL, PRDM5, AC016908.1, RASEF, MTATP6P17, WTIP, SNX33P1, ASTN2, RPAP2, RP11-69H7.4, TRIM60, C5AR2, FGF13, MTND1P30, SSU72L2, ABCC9, CASP8, RP11-339A11.1, FCRL5,
AP002962.1, IFNL3, VN1R3, KDELR3, OR11H5P, CLEC4GP1, OOEP, CA5A, GPR137C, IFNL2, SYTL2, SLC35E3, OR4Q3, SLC22A2, AL360294.1, CDC14C, SLC30A4, CFAP69, ZNF554, MYLK3, PCDHA4, TEX9, PEX11A, KIAA1328, PEX26,
GTF2H2B, MAS1LP2, RAD9B, SSTR2, XAF1, COMMD4, POU4F3, RP5-1136G13.1, OR7E22P, RP11-109E12.4, NEDD4, RP11-640M9.4, ZNF382, TSLIG3C, ADAM32, RP11-692E14.1, RP11-111M22.2, IYD, L2HGDH, KCNH6, RP11-530I17.2, ZBTB8B, PLPP2, RP11-768G3.1, CNKSR3,
SCD5, MTND6P16, RCC2P8, AC112229.6, IZUMO2, SULT1B1, SYNPR, RP11-12A20.7, CEACAM22P, OR6Y1, ELOC, MRPS17P1, CDH7, LDHAL6CP, RP11-492D6.3, RP11-46D6.4, FSIP2, GSTA5, MOG, SPATA6L, EFCAB12, RP11-169L17.3, ZNF480, WDPCP, MRLN,
SPRED3, TMEM212, TERB1, FBLIM1, CIROZ, ZNF383, FBXO15, SLC25A16, CCDC30, NME7, HELB, PDE4C, MTRFR, SLC25A53, OR11H6, TRIM73, ACTN4P2, HSD17B2, GEMIN6, BCAS4, SLC36A3, FRK, FAM153B, PLEKHA5, AP4S1,
CLN5, TMEM45A, TRAPPC3L, INTS6P1, ASPA, ODF2L, FAM228B, ONECUT3, SCN3B, INSL6, RIMS2, RP11-50I19.1, FAM221A, SAG, RILPL1, CCDC90B, ZBTB46, H3P26, SPTLC3, AC010980.2, AMN1, RP11-286N22.8, CHST6, KCNE4, ADAMTS4,
PPP1R13L, PTPN3, KPNA5, SH2D3A, DDHD1, BNIP3P4, KCNV1, KRT18P11, REXO1L1P, AC008265.2, ZNF716, TLCD2, BMP6P1, ZNF43, IGHVII-30-43, ANKRD30B, FBXO48, XRCC2, MAEL, CTD-2554C21.2, DOCK8-AS1, GHR, CA14, MPLKIP, SZT2,
ZNF599, DENND2C, OPHN1, RP11-153I24.5, KCNJ6, SHROOM4, ZNF519, RHBG, CACNA1A, ACOT11, EFHC1, NXN, TIAM1, ARPIN, TSPAN10, TMEM236, DNAL1, KCNJ5, CFAP251, MTND2P12, PIGR, NPFFR1, RP11-536C10.3, RP11-730A19.5, PLEKHD1,
CYP27C1, CCR4, MAGI2, CNDP1, PDCD6IPP2, ZC3H11D, PGBD4, SYT5, ZNF99, SLC28A2, ZIM3, FUT2, ADGRF1, C2orf92, CYSLTR1, CFAP221, CPLANE1, SLC14A2, ZNF471, CAPS, OLA1P3, PMS1, MOBP, RP4-725K1.1, HAMP,
DACT3, ETFBKMT, SLFN12L, PIF1, USP12PX, GLB1L3, MTCO1P54, FAM241A, SLC16A10, DAPK2, PIGP, CYP3A5, CDKL5, SRD5A1, DELEC1, ELMOD3, ZNF445, WFDC5, HMCN2, CNN1, PCDH11Y, ZNF793, RP11-44F14.1, SPIRE2, SYNPO2L

Transcription factor: TIGD1 (tigger transposable element derived 1)
